Organism: Candida tropicalis MYA-3404
Source: Gene Ontology annotations
Aspect: molecular function
Evidence codes: IEA electronic annotation

Genes annotated directly (1):
- CWH8 (Cwh8p): enables, IEA

GO term: dolichyldiphosphatase activity
Catalysis of the reaction: a di-trans,poly-cis-dolichyl diphosphate + H2O = a di-trans,poly-cis-dolichyl phosphate + phosphate + H+.
Identifier: GO:0047874
Parent terms: is a polyprenyl diphosphate phosphatase activity
